# L-serine transmembrane import into vacuole

Organism: Schizosaccharomyces pombe
Source: Gene Ontology annotations
Aspect: biological process
Evidence codes: IMP mutant phenotype

The directed movement of L-serine into the vacuole across the vacuolar membrane.

Genes annotated directly (1):
- avt5 (vacuolar amino acid transmembrane transporter Avt5): involved in, IMP PMID:20388511

Identifier: GO:0090516
Parent terms: is a L-serine transport; is a neutral amino acid transmembrane import into vacuole; is a L-alpha-amino acid transmembrane transport
